GO term: methylcrotonoyl-CoA carboxylase activity
Species: Bos taurus
Database: Gene Ontology annotations
Description: Catalysis of the reaction: 3-methylbut-2-enoyl-CoA + ATP + bicarbonate = trans-3-methylglutaconyl-CoA + ADP + 2 H+ + phosphate.
Identifier: GO:0004485
Synonyms: MCCC activity
Parent terms: is a CoA carboxylase activity
Aspect: molecular function
Evidence codes: IBA biological aspect of ancestor; IEA electronic annotation

Genes annotated directly (2):
- MCCC1 (methylcrotonyl-CoA carboxylase subunit 1): contributes to, IBA | enables, IEA
- MCCC2 (methylcrotonyl-CoA carboxylase subunit 2): contributes to, IBA; IEA | enables, IEA
